Organism: Gallus gallus
Source: Gene Ontology annotations
Aspect: cellular component
Evidence codes: IBA biological aspect of ancestor; IEA electronic annotation

Genes annotated directly (2):
- MPC2 (mitochondrial pyruvate carrier 2): part of, IBA; IEA
- PHB2 (prohibitin 2): part of, IEA

Further genes annotated to more specific terms (35):
MINOS1, ACAD9, NDUFAF1, DNAJC15, C19orf70, TMEM186, SMDT1, PDSS1, SPG7, TIMM44, PHB, TIMM10, ROMO1, APOO, AGK, A0A8V0YYD2, IMMP2L, CHCHD3, DNAJC11, MICU3, A0A8V0Y3E2, AFG3L2, IMMT, APOOL, GRPEL2,
CHCHD10, A0A8V0XF68, MICU2, TIMM10B, TIMM23, MCU, CHCHD6, TIMM17B, TIMM22, TIMM21

GO term: inner mitochondrial membrane protein complex
Any protein complex that is part of the inner mitochondrial membrane.
Identifier: GO:0098800
Parent terms: is a membrane protein complex; is a mitochondrial protein-containing complex; part of mitochondrial inner membrane
Child terms with annotated genes: PAM complex, Tim23 associated import motor (3); TIM23 mitochondrial import inner membrane translocase complex (8); m-AAA complex (2); heterotetrameric polyprenyl diphosphate synthase complex (1); mitochondrial prohibitin complex (2); mitochondrial inner membrane peptidase complex (2); TIM22 mitochondrial import inner membrane insertion complex (4); MICOS complex (9); MIB complex (1); mitochondrial complex I intermediate assembly complex (3); uniplex complex (4); mitochondrial pyruvate carrier complex (1)
